Transcription factor: HAND1 (heart and neural crest derivatives expressed 1)
Species: Homo sapiens
Database: ChEA3 tissue library, innate immunity
Content: genes co-expressed with the factor in samples of this tissue

Co-expressed genes (300):
NPNT, PITX2, HOXC8, TRABD2B, TYRP1, ACTC1, NNMT, FOXC2, GKN1, FDCSP, HOXB9, DSC3, TEK, HSPB8, TAGLN, JPH2, GATA6, GDF2, CPZ, KRT18, BDKRB1, TCIM, ACTA2, NPPB, PRSS35,
KRT8, EGFLAM, WNT2, LMCD1, PAPPA, NPY, BNC1, DSP, NKX2-5, KRT7, GDF6, CNN1, PTHLH, MYL7, ACTG2, GPR87, ARSI, MYOCD, CCN4, CCN1, KDR, NID2, SLCO2A1, FOXL1, PENK,
EGFL6, IGF2, FRMD6, AQP1, PEAR1, ANXA8, HAPLN1, DLC1, HMGA2, SLC22A3, NGF, KRT19, SOD3, LRRN4, ITGA1, PHLDB2, IGFBP7, CTHRC1, HOXD10, HOXC6, MAB21L2, RSPO3, GATA4, LUM, KISS1,
FBLIM1, TBX3, CPA4, CCN2, LOX, BMP2, MYRF, PXDN, VEGFC, VTN, MFGE8, SERPINH1, MT1B, AFAP1L2, TSPAN8, CREB3L1, IL11, SACK1B, MAGEA2, SERPINE3, TFPI2, CHSY3, ADGRL4, EVA1A, SOX17,
ADAMTS19, KDELR3, FSHR, ADGRG6, ITGA2, SERPINE1, HOXC9, TMEM200A, HOXD9, SYDE1, MYL9, ODAPH, LAYN, COL18A1, GPX8, ANKRD1, ROR2, TBX2, MYL3, SLC7A2, ADAMTS12, KRT8P8, DKK1, OR2I1, FSTL3,
CDH11, IL32, MEDAG, RGS5, TTC4P1, TFF1, SYNPO, THSD1, IP6K3, MYOZ2, CPA1, RP11-495P10.9, PARVA, FKBP10, BMP4, NRK, LAMC2, EDNRA, COL15A1, GPC6, LCN1, MFAP2, UBD, AJUBA, TPM1,
MYH6, FLT1, DIRC1, NTF3, RP11-415I12.2, F2RL2, SSTR1, CFH, CCDC80, HOXD13, SERTM2, TGFB1I1, MAGEA2B, ODAM, COLEC10, FOXD1, CHRM2, SPRR2F, LRIG3, AADAC, BMPER, MSRB3, TBX15, FZD8, FGB,
FERMT1, AMOTL2, TRIM55, EBF4, OR11N1P, TBX18, RPL29P19, IL33, SRPX2, FERMT2, BGN, AC004231.7, CAVIN1, FBLN2, ERRFI1, FGFR2, ADAMTS9, MYCT1, SHC1, HAND2, PRDM6, SLC7A4, MXRA8, EFEMP2, HOXB6,
TEAD3, MMP13, HOXD11, CXCL10, IL6ST, MFAP5, MEST, ITGB6, SH2D4A, ADAMTS1, ZSWIM5P3, KLK6, TM6SF2, CDH5, SEMA4C, PRDX6, SCARF2, GNA14, BMP10, CACNG6, KRTAP2-3, PLN, OR51B4, OBP2A, DCBLD1,
TMEM171, CLDN6, CD248, TMPRSS11E, LOXL2, PRSS23, STC2, ANXA10, PDGFRB, SMCO3, ARF4, TPBG, SYNPO2, C1S, BDNF, OSMR, ANXA3, MAGEA3, MT1CP, MMP28, LRRC32, RBPMS, TEAD4, TOM1L1, MRGPRX2,
KIAA1217, GBP4, RP11-501C14.7, SOWAHB, TMIGD3, IGF2BP1, LOXL1, KCTD14, NTS, LMOD1, RP11-411G2.1, ARSJ, IKBIP, F2RL1, HEG1, MGARP, CRLS1, CALD1, LIMS4, CKAP4, RP11-404P21.8, CXCL11, DSG2, FHL2, FILIP1L,
BTG4, ADGRF4, RSPO4, PRKCA, C20orf141, RP11-132M7.2, SPRR2G, SASH1, RHOD, LAMB1, YIPF5, JPH1, BAMBI, FGG, GPR176, IGFBP4, LMO7, P4HA2, RAB25, OR10Y1P, CER1, GBP7, PDLIM5, GABRE, GBP3
